ZNF346 (zinc finger protein 346)
Homo sapiens, ChEA3 tissue library, heart

Content: genes co-expressed with the factor in samples of this tissue

Co-expressed genes (300):
COP1 MORN1 NFRKB DEPDC5 LRRC27 PTPRA MED12 HDAC8 GDAP1 INTS9 PARP6 SUPT20H IFT27 PACRGL PHF21A ZSWIM5 KATNAL2 EXOC2 ELP3 PRPF4 HAUS8 ARHGEF11 DZANK1 TTC12 NUP88
RAPGEFL1 TMEM39B SPIN2B INTS14 DMAP1 ZNF696 ZNF653 R3HDM1 NSMCE2 ZNF18 PSMB7 IFT54 TMCO6 TBP ZNF135 CSTF2 TERF2 LIPT2 B3GALNT2 PRDM15 AMBRA1 KLHL2 COG2 NELFCD WDR25
SNAPC4 HHAT PAXIP1 ZFP69 TIMM10B FGD1 C10orf95 PSME3 PARN MTHFSD DCPS ZNF746 ACTR5 ZNF182 ZNF45 P2RX4 NRBP1 CTD-2027I19.2 CDK8 PSME1 PPP1R21 FNTB TRERF1 LDB1 CEP89
HEXIM2 SNX15 WDR27 PHF12 HROB SLC4A1AP CHST10 VPS37D ZFYVE26 INTS8 THOC5 ENDOV SAAL1 NPHP4 NDE1 PIGO ASIC4 TOP6BL TOP3B SGF29 TBC1D22B TMEM234 PEX11G TTC21A ZNF212
CLCNKA KHK ARPC4-TTLL3 S100PBP GCN1 CCDC158 IFT74 PDE6B PRIMPOL GDPD1 ITSN1 FAM13C CCDC62 TSNAXIP1 TSLIG2 ZNF777 WSCD2 ZNF446 ZNF846 CBFA2T2 LIX1L RAD51C TRNAU1AP TRAPPC2 DHDDS
ZNF222 SHLD1 DCLRE1C CDK5RAP1 USP48 NFKB1 FRRS1 FARP2 ZNF517 SMG6 SLC35G1 METTL9 MED24 FBF1 DTX2P1 RBFOX2 RECQL5 PARP11 NPY5R EIF2D AC008074.1 LAS1L DROSHA AFMID IFT140
TFAP4 LYG1 RRP36 ATG16L1 POLA2 THRAP3 RP11-762I7.5 TBC1D10C PYROXD2 PMS2 ACY1 NUDT6 TTC13 STRADA MSL3 HPS4 ZXDC DENND5A ZNF143 SIN3B QARS ENOX1 LHX9 ZFYVE21 NHEJ1
DBF4B CTR9 STK36 TRPC4AP TMEM25 PFN4 CLK2 RBM41 PUM1 DHX40 CDKN3 FCRL1 GET3 DMC1 DNAAF11 ARNT USP39 RP11-1012A1.4 ZNF530 TGFBRAP1 GART POLR1B INPPL1 ZNF670 SMG8
TARBP1 CDKN2AIP PRMT1 ANKDD1A C12orf43 ZNF202 HACE1 CEP19 RTEL1 VPS16 IFT172 CMSS1 INMT-MINDY4 AC084219.2 GEMIN5 XPO7 ZNF76 CEACAM21 GLMN SLC15A1 GCHFR UBTF ZNF234 TFPT CNTROB
TOE1 DCAKD HMGXB3 POLR1C CTNNBL1 ZNF223 FANCE ZFP91-CNTF MARK2 POLL KDM4C GALM NCBP1 DNAJC24 UPF2 AKAP8 CHD8 YEATS2 KLHDC9 CHD4 CRTAM CA9 SLC35D1 WASHC3 ZIM2
CMTR1 GTF3C3 POLM RFT1 SNRPD2 KIF19 AC002985.3 PSMD6 INO80B MLH1 PSMC4 MYRFL TCEANC ZHX1-C8orf76 ACP6 NOC4L CFAP161 GON4L CCDC47 LRP5L SETDB1 CHCHD6 RMC1 DDX24 OXNAD1
WDR19 NCOA5 GTF3C1 MBIP C1orf54 FARSA ABHD6 PAK3 TP53BP1 WDR49 TBC1D10B CCDC167 ATP5MF-PTCD1 COX19 MTA2 ZNF418 LEMD3 SKAP1 AIRIM KLHDC4 PDCD11 NOX3 DPH7 CNTN2 TRIP4
